# calcium-independent cell-cell adhesion

Organism: Homo sapiens
Source: Gene Ontology annotations
Aspect: biological process
Evidence codes: IBA biological aspect of ancestor; IEA electronic annotation; ISS sequence or structural similarity

The attachment of one cell to another cell via adhesion molecules that do not require the presence of calcium for the interaction.

Genes annotated directly (3):
- CLDN2 (claudin 2): involved in, ISS; IBA; IEA
- CLDN1 (claudin 1): involved in, ISS; IBA; IEA
- CLDN3 (claudin 3): involved in, IEA

Genes annotated directly: involved in, ISS (18):
- CLDN10 (claudin 10)
- CLDN11 (claudin 11)
- CLDN12 (claudin 12)
- CLDN14 (claudin 14)
- CLDN15 (claudin 15)
- CLDN16 (claudin 16)
- CLDN17 (claudin 17)
- CLDN18 (claudin 18)
- CLDN19 (claudin 19)
- CLDN20 (claudin 20)
- CLDN22 (claudin 22)
- CLDN23 (claudin 23)
- CLDN4 (claudin 4)
- CLDN5 (claudin 5)
- CLDN6 (claudin 6)
- CLDN7 (claudin 7)
- CLDN8 (claudin 8)
- CLDN9 (claudin 9)

Identifier: GO:0016338
Parent terms: is a cell-cell adhesion
